# positive regulation of double-strand break repair via nonhomologous end joining

Organism: Homo sapiens
Source: Gene Ontology annotations
Aspect: biological process
Evidence codes: IBA biological aspect of ancestor; IDA direct assay; IEA electronic annotation; IMP mutant phenotype; NAS non-traceable author statement

Any process that activates or increases the frequency, rate or extent of double-strand break repair via nonhomologous end joining.

Genes annotated directly (17):
- PARP3 (poly(ADP-ribose) polymerase family member 3): involved in, IDA PMID:24598253
- KMT5B (lysine methyltransferase 5B): involved in, IMP PMID:28114273; IEA
- PNKP (polynucleotide kinase 3'-phosphatase): involved in, IMP PMID:12032095
- SHLD3 (shieldin complex subunit 3): involved in, IDA PMID:29656893; NAS PMID:29656893; IBA
- KMT5C (lysine methyltransferase 5C): involved in, IMP PMID:28114273; IEA
- SHLD1 (shieldin complex subunit 1): involved in, IDA PMID:29656893; NAS PMID:29656893; IBA
- PRKDC (protein kinase, DNA-activated, catalytic subunit): involved in, IDA PMID:26237645
- SHLD2 (shieldin complex subunit 2): involved in, IDA PMID:29656893; NAS PMID:29656893; IDA PMID:29789392
- WRAP53 (WD repeat containing antisense to TP53): involved in, IDA PMID:25512560
- MAD2L2 (mitotic arrest deficient 2 like 2): involved in, IDA PMID:29656893; NAS PMID:29656893
- KDM4D (lysine demethylase 4D): acts upstream of or within, IMP PMID:24550317
- FH (fumarate hydratase): involved in, IDA PMID:26237645
- SMCHD1 (structural maintenance of chromosomes flexible hinge domain containing 1): involved in, IMP PMID:25294876
- RIF1 (replication timing regulatory factor 1): involved in, IDA PMID:28241136; IEA
- CYREN (cell cycle regulator of NHEJ): involved in, IEA
- TOP2B (DNA topoisomerase II beta): involved in, IEA
- SETMAR (SET and mariner transposase domain methyltransferase): involved in, IDA PMID:20620605; IDA PMID:21491884

Complexes and other annotated entities (1):
- Shieldin complex: involved in, NAS PMID:29656893

Identifier: GO:2001034
Synonyms: positive regulation of NHEJ
Parent terms: is a positive regulation of double-strand break repair; is a regulation of double-strand break repair via nonhomologous end joining
Regulates: positively regulates double-strand break repair via nonhomologous end joining
